Organism: Homo sapiens
Source: Enrichr library HMDB Metabolites
Set type: enzymes and proteins linked to a metabolite
Resource: http://www.hmdb.ca/downloads

Genes (106):
ENTPD1, B4GALT1, UGT2B17, UGT2A1, UGT1A10, NME7, GYS1, B3GNT2, GALNT15, B3GAT2, GALNT3, HAS2, UGT2B4, B3GNT1, GALNT17, RRM1, PFKM, GALNT4, GBGT1, B3GAT3, UGT2B15, GALNT16, OGT, GALNT18, UCK1,
AK3, LOC129607, CSS3, PNPT1, GALNT10, GALNT12, CHSY1, EXTL3, PKLR, RRM2B, GCNT2, GALNTL5, PFKP, RRM2, MGAT4B, GALNT5, MGAT3, UGT1A5, ENTPD8, ABO, NME4, B3GAT1, UGT1A8, UGT2A3, UGT1A4,
GALNT9, NME6, UGT1A6, GNE, CHPF2, UGCG, ENTPD5, UCK2, B4GALT4, GALNT7, GALNT6, NME2, GYG1, B4GALT3, UCKL1, UGT1A9, GALNT2, PKM, PFKL, GALNT1, MGAT4A, HAS3, ENTPD3, RP11-421P11.2, EXT1,
UGT2B28, GYS2, ALG13, B4GALNT1, GYG2, NME1, LALBA, GALNT8, HAS1, B3GNT5, CANT1, A4GALT, ALG14, CSS2, B4GALT2, MGAT5, GALNT14, UGT1A1, ENTPD4, B3GALNT1, UGT2B11, EXT2, EXTL1, UGT1A3, UGT2B10,
UGT8, UGT1A7, PIGA, MGAT2, DKFZP761J1915, EXTL2

Gene list: Uridine 5'-diphosphate (HMDB00295)
